# apical plasma membrane urothelial plaque

Organism: Xenopus tropicalis
Source: Gene Ontology annotations
Aspect: cellular component
Evidence codes: IBA biological aspect of ancestor

A scallop-shaped plaque, also referred to as an asymmetric unit membrane (AUM), found in the apical plasma membrane of urothelial superficial (umbrella) cells which form a a barrier to the passage of water and soluble toxic compounds found in urine. The plaques are thickened regions of membrane composed of uroplakin transmembrane proteins which form a crystalline array.

Genes annotated directly (1):
- upk1b (uroplakin 1B): is active in, IBA

Identifier: GO:0120001
Synonyms: asymmetric unit membrane
Parent terms: is a plasma membrane; is a plasma membrane region; part of apical plasma membrane
